Gene list: mesodermal cell migration (GO:0008078)
Species: Caenorhabditis elegans
Database: WormEnrichr library GO Biological Process AutoRIF
Set type: genes linked to the term through PubMed papers that mention both

Genes (13):
- ceh-20 (Homeobox protein ceh-20)
- egl-15 (Myoblast growth factor receptor egl-15;receptor protein-tyrosine kinase)
- egl-17 (uncharacterized protein)
- lin-22 (Helix-loop-helix protein lin-22)
- mab-5 (Homeobox protein mab-5)
- unc-129 (BMP-like protein unc-129)
- unc-130 (Forkhead box protein unc-130)
- unc-39 (Homeobox protein unc-39)
- unc-40 (Netrin receptor unc-40)
- unc-5 (Netrin receptor unc-5)
- unc-6 (Netrin unc-6)
- unc-62 (Homeobox protein unc-62)
- zag-1 (Zinc finger E-box-binding homeobox protein zag-1)
